# phosphotransferase activity, alcohol group as acceptor (GO:0016773)

Organism: Caenorhabditis elegans
Source: WormEnrichr library GO Molecular Function 2018
Set type: genes annotated to a Gene Ontology molecular function

Genes (89):
adk-1, age-1, air-1, air-2, akt-1, akt-2, bub-1, C13B9.2, C26D10.4, C55B6.1, cdk-5, cka-1, cka-2, ckb-2, ckb-4, clpf-1, cya-1, cya-2, cyb-1, cyb-2.1, cyb-2.2, cyb-3, cyd-1, cye-1, dgk-1,
dkf-2, dolk-1, egl-15, F26D11.1, famk-1, flr-4, frk-1, gcn-2, ippk-1, jnk-1, kgb-1, kin-29, kin-3, ksr-1, ksr-2, let-363, lit-1, lrk-1, mak-1, mbk-2, mvk-1, nol-9, nsy-1, pak-1, pdk-1,
pdxk-1, pek-1, pifk-1A, pifk-1B, piki-1, pink-1, pkc-3, plk-1, pmk-1, pps-1, prpf-4, pyk-1, pyk-2, R08D7.7, R11F4.1, rfk-1, riok-2, san-1, sgk-1, shpk-1, spk-1, T05G5.5, T12C9.7, tag-96, tlk-1,
unc-51, vps-34, vrk-1, W02H5.8, W05G11.2, wee-1.1, wee-1.3, wrm-1, wts-1, Y38E10A.8, Y65B4A.8, ZK938.3, zyg-1, zyg-8
